# impaired humoral immune response

Organism: Mus musculus
Source: Mouse Genome Informatics, Mammalian Phenotype annotations of single-gene genotypes

impaired response of the immune system that mediates secreted antibodies produced in B cells

Genes whose perturbation gives this phenotype (40):
- Itgb2 (integrin beta 2): Itgb2<m3Btlr>/Itgb2<m3Btlr>
- Zap70 (zeta-chain (TCR) associated protein kinase): Zap70<m3Btlr>/Zap70<m3Btlr>
- Dclre1c (DNA cross-link repair 1C): Dclre1c<m1Btlr>/Dclre1c<m1Btlr>
- Nfkb1 (nuclear factor of kappa light polypeptide gene enhancer in B cells 1, p105): Nfkb1<M1Btlr>/Nfkb1<M1Btlr>; Nfkb1<M1Btlr>/Nfkb1<+>
- Rorc (RAR-related orphan receptor gamma): Rorc<m2Btlr>/Rorc<m2Btlr>; Rorc<m3Btlr>/Rorc<m3Btlr>
- Themis (thymocyte selection associated): Themis<m1Btlr>/Themis<m1Btlr>
- Ciita (class II transactivator): Ciita<m1Btlr>/Ciita<m1Btlr>
- Card11 (caspase recruitment domain family, member 11): Card11<M4Btlr>/Card11<M4Btlr>; Card11<M5Btlr>/Card11<M5Btlr>; Card11<M5Btlr>/Card11<+>; 3 more
- Pik3ap1 (phosphoinositide-3-kinase adaptor protein 1): Pik3ap1<m2Btlr>/Pik3ap1<m2Btlr>
- Prkdc (protein kinase, DNA activated, catalytic polypeptide): Prkdc<m3Btlr>/Prkdc<m3Btlr>
- Elmo1 (engulfment and cell motility 1): Elmo1<M1Btlr>/Elmo1<M1Btlr>
- Malt1 (MALT1 paracaspase): Malt1<m1Btlr>/Malt1<m1Btlr>; Malt1<m1Btlr>/Malt1<+>; Malt1<m2Btlr>/Malt1<m2Btlr>; 3 more
- Rel (Rel proto-oncogene, NFKB subunit): Rel<m3Btlr>/Rel<m3Btlr>
- Stk4 (serine/threonine kinase 4): Stk4<m4Btlr>/Stk4<m4Btlr>
- Prkcq (protein kinase C, theta): Prkcq<m1Btlr>/Prkcq<m1Btlr>; Prkcq<m2Btlr>/Prkcq<m2Btlr>
- Rragc (Ras-related GTP binding C): Rragc<em1Efe>/Rragc<+> PMID:34260908
- Lmbr1l (limb region 1 like): Lmbr1l<m1Btlr>/Lmbr1l<m1Btlr> PMID:31073040; Lmbr1l<em1Btlr>/Lmbr1l<em1Btlr> PMID:31073040
- Zeb1 (zinc finger E-box binding homeobox 1): Zeb1<m2Btlr>/Zeb1<m2Btlr>
- Ctss (cathepsin S): Ctss<m1Btlr>/Ctss<m1Btlr>
- Lig4 (ligase IV, DNA, ATP-dependent): Lig4<m1Btlr>/Lig4<m1Btlr>
- Cr2 (complement receptor 2): Cr2<M1Btlr>/Cr2<M1Btlr>
- Rac2 (Rac family small GTPase 2): Rac2<m1Btlr>/Rac2<m1Btlr>; Rac2<m1Btlr>/Rac2<+>; Rac2<M4Btlr>/Rac2<M4Btlr>; 1 more
- Pnp (purine-nucleoside phosphorylase): Pnp<M1Btlr>/Pnp<M1Btlr>
- Vav1 (vav guanine nucleotide exchange factor 1): Vav1<M3Btlr>/Vav1<M3Btlr>
- Mzb1 (marginal zone B and B1 cell-specific protein 1): Mzb1<tm1.2Rug>/Mzb1<tm1.2Rug> PMID:24888588
- Slfn2 (schlafen 2): Slfn2<m2Btlr>/Slfn2<m2Btlr>
- Lyn (Lyn proto-oncogene, Src family tyrosine kinase): Lyn<M2Btlr>/Lyn<M2Btlr>; Lyn<M2Btlr>/Lyn<+>; Lyn<m4Btlr>/Lyn<m4Btlr>
- Tnfsf13b (tumor necrosis factor (ligand) superfamily, member 13b): Tnfsf13b<M1Btlr>/Tnfsf13b<M1Btlr>; Tnfsf13b<M1Btlr>/Tnfsf13b<+>; Tnfsf13b<m2Btlr>/Tnfsf13b<m2Btlr>
- Cd79a (CD79A antigen (immunoglobulin-associated alpha)): Cd79a<m2Btlr>/Cd79a<m2Btlr>
- Tnfrsf1a (tumor necrosis factor receptor superfamily, member 1a): Tnfrsf1a<tm1Mak>/Tnfrsf1a<tm1Mak> PMID:23676465; Tnfrsf1a<tm1Imx>/Tnfrsf1a<tm1Imx> PMID:23676465; Tnfrsf1a<tm1Blt>/Tnfrsf1a<tm1Blt> PMID:23676465
- Cd40 (CD40 antigen): Cd40<m1Btlr>/Cd40<m1Btlr>
- Cd4 (CD4 antigen): Cd4<m1Btlr>/Cd4<m1Btlr>
- Traf3 (TNF receptor-associated factor 3): Traf3<m1Btlr>/Traf3<m1Btlr>
- Trp53bp1 (transformation related protein 53 binding protein 1): Trp53bp1<m2Btlr>/Trp53bp1<m2Btlr>
- Pax5 (paired box 5): Pax5<m1Btlr>/Pax5<m1Btlr>
- Prkcb (protein kinase C, beta): Prkcb<M2Btlr>/Prkcb<M2Btlr>; Prkcb<M2Btlr>/Prkcb<+>; Prkcb<M3Btlr>/Prkcb<M3Btlr>; 2 more
- Jak3 (Janus kinase 3): Jak3<m1Btlr>/Jak3<m1Btlr>; Jak3<m3Btlr>/Jak3<m3Btlr>; Jak3<m6Btlr>/Jak3<m6Btlr>; 1 more
- Dock8 (dedicator of cytokinesis 8): Dock8<m1Btlr>/Dock8<m1Btlr>; Dock8<M3Btlr>/Dock8<M3Btlr>
- Atm (ataxia telangiectasia mutated): Atm<m1Btlr>/Atm<m1Btlr>
- Fasl (Fas ligand): Fasl<m2Btlr>/Fasl<m2Btlr>

Identifier: MP:0020154
Synonyms: impaired humoural immune response; low humoral immune response; low humoural immune response
Parent terms: is a abnormal humoral immune response
